Set: EPHB4 human kinase ARCHS4 coexpression
Species: Homo sapiens
Database: Enrichr library ARCHS4 Kinases Coexp
Set type: genes whose expression correlates most with the named gene across public RNA-seq samples
Resource: http://amp.pharm.mssm.edu/archs4

Genes (299):
PODXL, PCDH1, RP11-958N24.1, HYAL2, MLEC, KREMEN2, SLC52A2, AKT1S1, SENP3, FGFRL1, TSPAN9, SULF2, DAZAP1, TINAGL1, EIF4H, USP5, NIBAN2, AGRN, UBA1, BAG6, CDC42BPB, GTF3C1, LSR, MYBBP1A, SREBF1,
SLC1A5, PLEC, RRBP1, FSCN1, PTPRU, SCRIB, PXDN, SURF4, FASN, TKT, YKT6, TEAD3, FBXL19, ZC3H7B, TNRC18, COL18A1, AP1S1, LARP1, SAPCD2, IPO4, MYO1C, KIF26A, HNRNPL, YAP1, MFGE8,
BSG, SLC4A2, NOC2L, TEAD4, RAI1, HNRNPAB, ERF, GNB2, RARG, TRIM28, NR2F6, PLXNA1, CUL7, RANGAP1, CHPF, LRFN4, CLUH, VCP, BOP1, PKP3, DDB1, ACTN4, FKBP10, BCAM, RABL6,
CTNND1, PIK3R2, BLTP2, NCOR2, PTPRK, DBN1, SSH3, KRT18, PTK7, ADAMTS7, TTLL12, TENT5B, CDH5, LRP5, POLRMT, SMPD4, CD276, ECE1, ARHGAP23, PTPRF, DAG1, NACC1, DAB2IP, ARHGEF16, ZNF512B,
ITGB5, NECTIN2, CORO1B, SLC7A1, NHSL3, TAOK2, INPPL1, MCAM, SLC39A7, B4GALT2, NFE2L1, ZNF768, CERS2, PLCB3, NOTCH3, CTNNA1, SLC25A10, DVL1, TBC1D16, MAZ, EPS8L2, PAK4, TRIP6, BCAR1, CCDC85C,
SLC27A4, SNX33, ATAD3A, PPP1R26, ICMT, CAVIN1, SIX5, PCNX3, HDLBP, AKT1, NOMO1, DOCK6, PRPF19, CDK16, SND1, TMEM132A, HNRNPUL1, PPP1R14B, EPHA2, PRRC2A, TMEM250, SEC61A1, CNOT12, HSPB1, CAD,
INF2, SELENON, ILF3, UPF1, EEF2, KHSRP, NCLN, SLC2A4RG, WIZ, WDR5, CENPB, LLGL2, GALNT2, LAMC1, AHCY, PDIA4, LAMA5, ARFGAP1, RHOD, DOCK1, PTBP1, TEAD2, HSPG2, KIF1C, EIF3C,
EIF3B, KRT8, GIPC1, CDH1, ESRP2, SEMA4C, CAPN1, CAMSAP3, LLGL1, SLC39A1, TCF3, RAD23B, N4BP3, CDC42EP1, STRN4, SCAF1, NDST1, PYCR1, PLXNB2, ZBTB12, MICALL1, VARS1, CLDN3, LZTS2, ITPR3,
GATAD2A, FLII, CPSF1, CEP170B, PRMT1, CSDE1, PLXND1, HDGF, MYH9, MDFI, JAG2, NOP9, IRAK1, ZNF598, DDX54, GANAB, PTPA, ABL1, PFKL, FLNB, TAF6, KDM5C, CAPN15, LAMB2, SMG5,
SH3GL1, KRT80, BCL9L, TSPAN17, RHBDF1, SEMA3F, HYOU1, ZNF219, CBS, MTA1, SHC1, CALR, EIF4G1, CASKIN2, RCC2, SDF4, RECQL4, JUP, P4HB, DDR1, GREB1, POU5F1, TMEM184B, UBFD1, PVR,
SPINDOC, SEC16A, UBE3C, CARM1, BOK, PIEZO1, JPT2, PSMD3, VANGL1, TRAF7, OBSL1, LMNB2, SACK1G, ADAM15, RAB1B, LAMB1, NT5DC2, NHERF2, VWF, IRS1, MOGS, GCN1, IGSF3, FGFR4, GJD3,
RCC1L, SERPINH1, ANKRD52, TMEM63B, MGAT4B, CD151, PES1, ZNF282, U2AF2, MTA2, AJUBA, PRKCSH, GTF2I, NELFB, FLNA, PLOD3, APH1A, SMTN, PLCG1, STARD10, SMARCD2, HCFC1, AP3D1, INTS1
